carbohydrate biosynthetic process
Arabidopsis thaliana, Gene Ontology annotations

The chemical reactions and pathways resulting in the formation of carbohydrates, any of a group of organic compounds based of the general formula Cx(H2O)y.

Identifier: GO:0016051
Synonyms: anabolic carbohydrate metabolic process; anabolic carbohydrate metabolism; carbohydrate anabolism; carbohydrate biosynthesis; carbohydrate formation; carbohydrate synthesis
Parent terms: is a carbohydrate metabolic process; is a biosynthetic process
Child terms with annotated genes: polysaccharide biosynthetic process (241); oligosaccharide biosynthetic process (35); alditol biosynthetic process (2); photosynthesis, dark reaction (19); monosaccharide biosynthetic process (51)
Aspect: biological process
Further genes annotated only to more specific terms: 330
Evidence codes: IDA direct assay; IGI genetic interaction

Genes annotated directly (3):
- AT5G51830 (pfkB-like carbohydrate kinase family protein): acts upstream of or within, IGI with AT1G66430 PMID:28119723
- SBPASE (sedoheptulose-bisphosphatase): acts upstream of or within, IDA PMID:15863701
- AT1G66430 (pfkB-like carbohydrate kinase family protein): acts upstream of or within, IGI with AT5G51830 PMID:28119723
